Set: regulation of DNA damage response, signal transduction by p53 class mediator
Species: Homo sapiens
Database: Harmonizome dataset GO Biological Process Annotations 2023
Description: Any process that modulates the frequency, rate or extent of the cascade of processes induced by the cell cycle regulator phosphoprotein p53, or an equivalent protein, in response to the detection of DNA damage. (Gene Ontology, GO_0043516)
Link: http://amigo.geneontology.org/amigo/term/GO_0043516
Set type: biological process
Association: gene-biological process associations from curated gene annotations
Measurement: association by literature curation

Genes (29):
- AMH (anti-Mullerian hormone)
- ANKRD1 (ankyrin repeat domain 1)
- ATM (ATM serine/threonine kinase)
- ATR (ATR checkpoint kinase)
- CD44 (CD44 molecule (IN blood group))
- CD74 (CD74 molecule)
- COPS3 (COP9 signalosome subunit 3)
- DDX5 (DEAD-box helicase 5)
- DYRK1A (dual specificity tyrosine phosphorylation regulated kinase 1A)
- EEF1E1 (eukaryotic translation elongation factor 1 epsilon 1)
- HIC1 (HIC ZBTB transcriptional repressor 1)
- KDM1A (lysine demethylase 1A)
- KMT5A (lysine methyltransferase 5A)
- MARCHF7 (membrane associated ring-CH-type finger 7)
- MDM2 (MDM2 proto-oncogene)
- MSX1 (msh homeobox 1)
- PLA2R1 (phospholipase A2 receptor 1)
- PMAIP1 (phorbol-12-myristate-13-acetate-induced protein 1)
- PSMD10 (proteasome 26S subunit, non-ATPase 10)
- PTTG1IP (PTTG1 interacting protein)
- SIRT1 (sirtuin 1)
- SMYD2 (SET and MYND domain containing 2)
- SNAI1 (snail family transcriptional repressor 1)
- SNAI2 (snail family transcriptional repressor 2)
- SOX4 (SRY-box transcription factor 4)
- SPRED1 (sprouty related EVH1 domain containing 1)
- SPRED2 (sprouty related EVH1 domain containing 2)
- TWIST1 (twist family bHLH transcription factor 1)
- YJU2 (YJU2 splicing factor homolog)
